Organism: Homo sapiens
Source: Harmonizome dataset HPO Gene-Disease Associations
Set type: phenotype
Association: gene-phenotype associations by mapping disease genes to disease phenotypes
Measurement: association by data aggregation

Genes (79):
ABCC6, ADAMTS2, AIP, ANKRD26, ARMC5, ATP7A, ATRX, BLOC1S3, CHST14, CLCN7, COL1A1, COL1A2, COL3A1, COL5A1, COL5A2, DTNBP1, F13A1, F13B, F2, F5, F8, FANCA, FANCC, FANCD2, FANCE,
FKBP14, GATA1, GATA2, GBA1, GFI1B, GGCX, GNAS, GP1BA, GP6, HBA1, HBA2, HPS1, HPS5, ITGA2, ITGA2B, ITGB3, JAK2, KRT14, KRT5, LYST, MASTL, MPL, MTAP, MYH9, NBEAL2,
NFIX, P2RY12, PDE11A, PLAU, PLEC, PLOD1, PLOD3, PRDM5, PRKACA, PRKAR1A, RIN2, RUNX1, SCARB2, SERPINF2, SLC2A10, SLC39A13, SMAD3, SNX10, TBXAS1, TCIRG1, TET2, TGFB2, TNFRSF1A, TNFSF11, TNXB,
VWF, WAS, WIPF1, ZNF469

Gene set: bruising susceptibility
An ecchymosis (bruise) refers to the skin discoloration caused by the escape of blood into the tissues from ruptured blood vessels. This term refers to an abnormally increased susceptibility to bruising. The corresponding phenotypic abnormality is generally elicited on medical history as a report of frequent ecchymoses or bruising without adequate trauma. (Human Phenotype Ontology, HP_0000978)
Link: http://compbio.charite.de/hpoweb/showterm?id=HP:0000978
